# glutathione synthase activity

Organism: Gallus gallus
Source: Gene Ontology annotations
Aspect: molecular function
Evidence codes: IBA biological aspect of ancestor; IEA electronic annotation

Catalysis of the reaction: L-gamma-glutamyl-L-cysteine + ATP + glycine = ADP + glutathione + 2 H+ + phosphate.

Genes annotated directly (1):
- GSS (glutathione synthetase): enables, IEA; IBA

Identifier: GO:0004363
Parent terms: is a acid-amino acid ligase activity; is a non-ribosomal peptide synthetase activity
